Adora1
Rattus norvegicus, miEAA, miRTarBase mature

microRNAs (3):
rno-miR-342-3p, rno-miR-150-5p, rno-miR-290
